cardiac muscle cell development
Homo sapiens, Harmonizome dataset GO Biological Process Annotations

The process whose specific outcome is the progression of a cardiac muscle cell over time, from its formation to the mature state. (Gene Ontology, GO_0055013)

Link: http://amigo.geneontology.org/amigo/term/GO:0055013
Set type: biological process
Association: gene-biological process associations from curated gene annotations
Measurement: association by literature curation

Genes (31):
- DICER1 (dicer 1, ribonuclease III)
- SPEG (striated muscle enriched protein kinase)
- MYH10 (myosin heavy chain 10)
- TTN (titin)
- MAML1 (mastermind like transcriptional coactivator 1)
- SLC8A1 (solute carrier family 8 member A1)
- CDK1 (cyclin dependent kinase 1)
- XIRP1 (xin actin binding repeat containing 1)
- ATG5 (autophagy related 5)
- HEY2 (hes related family bHLH transcription factor with YRPW motif 2)
- MYH6 (myosin heavy chain 6)
- POPDC1 (popeye domain cAMP effector 1)
- FHL2 (four and a half LIM domains 2)
- ATG7 (autophagy related 7)
- LMNA (lamin A/C)
- VEGFA (vascular endothelial growth factor A)
- BMP10 (bone morphogenetic protein 10)
- LRRC10 (leucine rich repeat containing 10)
- CXADR (CXADR cell adhesion molecule)
- TCAP (titin-cap)
- SGCB (sarcoglycan beta)
- NKX2-6 (NK2 homeobox 6)
- HDAC2 (histone deacetylase 2)
- CAV3 (caveolin 3)
- MYH11 (myosin heavy chain 11)
- TBX3 (T-box transcription factor 3)
- CCNB1 (cyclin B1)
- POPDC2 (popeye domain cAMP effector 2)
- PITX2 (paired like homeodomain 2)
- NEXN (nexilin F-actin binding protein)
- NKX2-5 (NK2 homeobox 5)
